# negative regulation of VCP-NPL4-UFD1 AAA ATPase complex assembly

Organism: Xenopus tropicalis
Source: Gene Ontology annotations
Aspect: biological process
Evidence codes: IBA biological aspect of ancestor

Any process that stops, prevents or reduces the frequency, rate or extent of VCP-NPL4-UFD1 AAA ATPase complex assembly.

Genes annotated directly (1):
- svip (small VCP/p97-interacting protein): involved in, IBA

Identifier: GO:1904240
Synonyms: down regulation of p97-Ufd1-Npl4 complex assembly; down regulation of p97-Ufd1-Npl4 complex formation; down regulation of VCP-NPL4-UFD1 AAA ATPase complex assembly; down regulation of VCP-NPL4-UFD1 AAA ATPase complex formation; down-regulation of p97-Ufd1-Npl4 complex assembly; down-regulation of p97-Ufd1-Npl4 complex formation
Parent terms: is a negative regulation of protein-containing complex assembly; is a regulation of VCP-NPL4-UFD1 AAA ATPase complex assembly
Regulates: negatively regulates VCP-NPL4-UFD1 AAA ATPase complex assembly
